Set: establishment of epithelial cell polarity
Species: Homo sapiens
Database: Harmonizome dataset GO Biological Process Annotations 2025
Description: The specification and formation of anisotropic intracellular organization of an epithelial cell. (Gene Ontology, GO_0090162)
Link: http://amigo.geneontology.org/amigo/term/GO:0090162
Set type: biological process
Association: gene-biological process associations from curated gene annotations
Measurement: association by literature curation

Genes (19):
- OPHN1 (oligophrenin 1)
- CYTH1 (cytohesin 1)
- FBF1 (Fas binding factor 1)
- SYNE4 (spectrin repeat containing nuclear envelope family member 4)
- SIPA1L3 (signal induced proliferation associated 1 like 3)
- MYO9A (myosin IXA)
- MSN (moesin)
- GOLPH3 (golgi phosphoprotein 3)
- NHERF1 (NHERF family PDZ scaffold protein 1)
- CYTH3 (cytohesin 3)
- MYO18A (myosin XVIIIA)
- RAP2A (RAP2A, member of RAS oncogene family)
- SH3BP1 (SH3 domain binding protein 1)
- FERMT1 (FERM domain containing kindlin 1)
- PARD3 (par-3 family cell polarity regulator)
- RHOA (ras homolog family member A)
- EZR (ezrin)
- CAMSAP3 (calmodulin regulated spectrin associated protein family member 3)
- CDC42 (cell division cycle 42)
